cleavage furrow
Drosophila melanogaster, FlyBase phenotype annotations (phenotypic class, or the anatomical structure affected)

Genes whose perturbation gives this phenotype (6):
- Zw10 (Zeste-white 10): Zw10<5> PMID:22685323
- Arf6 (ADP ribosylation factor 6): Arf6<1> PMID:18039970
- nesd (nessun dorma): nesd<EY08338> PMID:21187330
- chic (chickadee): chic<13E> PMID:18039970
- nuf (nuclear fallout): nuf<1> PMID:24368071
- cnn (centrosomin): cnn<B4> (embryonic stage) PMID:19427213
